cobalt ion transport
Gallus gallus, Gene Ontology annotations

The directed movement of cobalt (Co2+) ions into, out of or within a cell, or between cells, by means of some agent such as a transporter or pore.

Identifier: GO:0006824
Synonyms: cobalt transport
Parent terms: is a transition metal ion transport; is a monoatomic cation transmembrane transport
Aspect: biological process
Evidence codes: IEA electronic annotation; ISS sequence or structural similarity

Genes annotated directly (2):
- SLC11A2 (solute carrier family 11 member 2): involved in, IEA
- SLC41A2 (solute carrier family 41 member 2): involved in, IEA; ISS
